Organism: Homo sapiens
Source: Harmonizome dataset GDSC Cell Line Gene Expression Profiles
Set type: cell line
Association: gene-cell line associations by differential expression of gene across cell lines
Measurement: gene expression by microarray

High expression (232):
MTMR6 ABHD6 NTNG1 CDK17 RCN3 PHF14 PBRM1 SPAST CHST1 ERC2 ANGEL2 RCOR1 CACNA1G CUX2 USPL1 TBX5 LDB2 PPP1R12A ARG1 NEUROD6 PKP1 GLCE ADGRG2 HOXD11 STX6
NXT2 DPYSL2 KCNJ4 RPH3A MAP2K4 CLUL1 CEACAM21 LONRF1 OPCML ZNF516 ZNF280D PCDH8 NUP58 NRDC TP53BP2 CAMK1G DCC CALCB CNTN2 JAK1 KMO ZC3H11A RCHY1 ZMYM2 ISLR
NKX2-2 DOP1A TRMT9B L1TD1 ZSCAN26 OLFM1 PTPN13 ASTN1 BRINP2 NEK4 SIM2 POU3F2 TBC1D31 DKK2 WDR47 FLRT1 GNA14 NEUROD2 HIPK1 SMAD4 PRPSAP1 SNX16 FH AKAP7 ASGR1
KDSR OLFML3 EFS PENK GZMM YTHDF3 ACTN2 ZNF236 DIRAS2 SPART DSCAM B3GAT1 DRD1 TNFAIP6 GNPAT VAMP4 FCGRT PPP1R1A FLRT2 KCNN1 INTS3 EGR4 COL21A1 CRABP1 KDM3A
PSORS1C2 MN1 ZNF507 SEC24B MERTK HAP1 HOXC11 EP400 CACNB2 ADRA1D GMFB COPS4 USP21 ANKRD7 NPFFR1 RDX ULK2 LIFR POU4F2 LANCL1 GCG SECISBP2 RMND5A MFAP4 CDC40
COX7A1 CXCL11 KIT IPO5 PAX3 MAN2A2 RFPL1S WASF1 CCDC90B CDC73 AZI2 TMEM100 CREB1 MORC3 YPEL5 CYP7B1 WNT5A RBM5 EXOC6B MAPT ZC3H13 NPTXR NPY5R APPL1 RHOH
BCL11B SLC17A7 DLG2 CABP1 CCK FRZB FBXL7 PRKCB GLG1 SARNP MDFI LGALS8 ZNF536 FSHR KIFAP3 GALNT2 CPLX3 FRS2 CRYZL1 ZP4 FNTA IDO1 CSAD VPS45 CNIH4
PRPF39 CAPN6 RIF1 NCAN EVI5 TSC1 BNIP3L CHAT PCDH17 CRYAA FAT4 TMED10 BLTP1 ANP32CP ADARB2 ASIC2 LPIN2 R3HDM2 PKIA OTUD3 PCSK2 RAB28 RBM34 ITM2A RAB3IL1
IFT81 TRAF3 WBP4 CYRIA CES1 PNMA2 PRDM10 RANBP9 SGCG ZNF135 XPO1 MYO10 RAD54B LRAT ATRN MLXIPL RBM25 CCNT2 ANP32E DSC1 ANKRD26 CLIC4 HAPLN2 FBXO28 ADRB3
GAS1 PRND NR0B1 MAGEL2 DYNC1LI1 KDM4A LY96

Low expression (176):
STK10, DUS2, HIVEP2, DIAPH1, G6PD, DRAM1, GMPPA, PTDSS2, SRPRB, COX4I1, DNAJB12, NLRX1, COX17, LIPA, DYSF, KPNA1, ZNF408, MRPL3, TFAM, RHOG, POLR2H, EIF4G1, TOLLIP, LGTN, SGF29,
SLC31A2, ABHD10, MGAT1, NHERF1, MAP3K14, NDUFB6, DNASE1L1, ALG3, CDV3, PAQR4, TNIP1, RPN1, NUBP1, NECAB3, RBM17, MMS19, SERGEF, SERTAD2, TREX1, ECSIT, SLC25A5, ABCF3, PLPP3, COMMD9, PSMD2,
EIF5A, BCAT2, PIK3CB, SEC61A1, SUOX, E2F4, TM9SF3, NAP1L4, NOP16, CISD1, NT5DC3, PSMD13, ARHGAP1, H2AC17, MCCC2, ADGRB1, TM4SF5, AVPI1, MMP25, GLP1R, ERMAP, NSUN5P2, H2BC14, CDK2AP2, OSBPL2,
CHRNB1, ALOX5AP, B4GALT1, RNPEP, MT1E, SHLD2, TMED9, NDUFS3, ANKRD28, MRPS18A, HS3ST1, PARL, TOP3B, AP2M1, GYG1, NPEPL1, CST4, NDUFA2, HINT1, ANXA7, RAD1, MT1G, LNPEP, LMAN2, NHP2,
HLA-DMA, ATP6V0D1, CEP63, ASL, STN1, TAF10, CDK6, SF3B3, FXYD5, TLN1, RDH5, WDR46, DNAJC24, PEX16, PPP1CA, UBA7, ULK4, CSNK2A2, AIRE, ECHS1, APOL3, SFXN1, BIK, APRT, RNF7,
CLTB, PIK3R4, IFNA7, APTX, DCXR, XRCC4, CIB1, XPNPEP1, TOMM70, ULBP2, DELE1, HIGD2A, PSMB10, TAGLN2, LCP1, SDF2L1, CIAO2B, GALNT1, TFDP2, EML3, PDLIM1, KCNJ15, MRPS30, POLR2C, SOCS7,
AUP1, UBE2B, TMEM9B, BABAM2, BUB3, CIAPIN1, PTER, PPIF, TSPAN15, PHLDA2, CEP70, MYCBP, PIK3R5, GRB2, NABP2, CHCHD2, FASTKD4, OGFOD2, MSH3, IPO4, ZC3HAV1, HERC6, SMAD7, CYP20A1, ANXA11,
MFSD1

Set: EW-13
